GO term: UDP-glucose transmembrane transport
Species: Mus musculus
Database: Gene Ontology annotations
Description: The process in which UDP-glucose is transported across a membrane.
Identifier: GO:0015786
Parent terms: is a pyrimidine nucleotide-sugar transmembrane transport
Aspect: biological process
Evidence codes: IBA biological aspect of ancestor; IDA direct assay; IEA electronic annotation; ISO sequence orthology

Genes annotated directly (3):
- Slc35b1 (solute carrier family 35, member B1): involved in, IEA
- Slc35d3 (solute carrier family 35, member D3): involved in, IDA PMID:34269178; IEA; ISO
- Slc35h1 (solute carrier family 35 member H1): involved in, IBA
